Organism: Bos taurus
Source: Gene Ontology annotations
Aspect: biological process
Evidence codes: IEA electronic annotation; ISS sequence or structural similarity

Genes annotated directly (1):
- PARK7 (Parkinsonism associated deglycase): involved in, ISS; IEA

Further genes annotated to more specific terms (4):
- GATD1 (glutamine amidotransferase class 1 domain containing 1)
- HAGH (hydroxyacylglutathione hydrolase)
- HAGHL (hydroxyacylglutathione hydrolase like)
- PNKD (PNKD metallo-beta-lactamase domain containing)

GO term: cellular detoxification of methylglyoxal
Any process carried out at the cellular level that reduces or removes the toxicity of methylglyoxal. These may include chemical modification or transport of methylglyoxal away from sensitive areas and to compartments or complexes whose purpose is sequestration of the toxic substance.
Identifier: GO:0140041
Parent terms: is a cellular detoxification of aldehyde; part of cellular response to methylglyoxal
Child terms with annotated genes: methylglyoxal catabolic process (5)
